Organism: Arabidopsis thaliana
Source: miEAA, miRBase Seed family mature

microRNAs (1):
- ath-miR866-3p

microRNA set: CAAAAUC
